Organism: Homo sapiens
Source: Harmonizome dataset GO Biological Process Annotations 2025
Set type: biological process
Association: gene-biological process associations from curated gene annotations
Measurement: association by literature curation

Genes (66):
ANG, ANKLE2, AREG, ATG14, BARD1, BCL10, CADM4, CCNYL1, CD24, CDKN1B, CDKN1C, CDKN2A, CDKN2B, CDKN2C, CDKN2D, CDPF1, CORO1C, DHX34, DSCAM, DYNLL1, EGF, EGFR, EMP2, ENG, EREG,
FER, FN1, FNIP1, FNIP2, FZD7, GLMN, GRB10, HSPB1, IKBKB, IL4, INHA, INHBA, ITGA6, KCTD20, KDM4D, LDB2, LYN, MCM7, NDUFS4, NLRC5, NOP53, PHIP, PLXNB2, PRKRIP1, PSEN1,
PTK2, RAD17, ROPN1, ROPN1B, ROPN1L, S100A9, SDCBP, SESN2, SIRT1, SIRT2, SLAMF8, SOCS1, SRPX2, STAP1, STAT2, THBS1

Gene set: regulation of phosphorylation
Any process that modulates the frequency, rate or extent of addition of phosphate groups into a molecule. (Gene Ontology, GO_0042325)
Link: http://amigo.geneontology.org/amigo/term/GO:0042325
